HP_RENAL_DUPLICATION
Homo sapiens, MSigDB 2026.2.Hs, Human Phenotype Ontology

Renal duplication. A congenital anomaly of the urinary tract, in which the kidney is duplicated and is drained via two separate renal pelves and ureters. [https://orcid.org/0000-0002-0736-9199]

Exact source: HP:0000075

Members (51):
- GTF2I (general transcription factor IIi)
- H19 (H19 imprinted maternally expressed transcript)
- KDM6A (lysine demethylase 6A)
- GPC3 (glypican 3)
- POU6F2 (POU class 6 homeobox 2)
- GP9 (glycoprotein IX platelet)
- DVL1 (dishevelled segment polarity protein 1)
- BUD23 (BUD23 rRNA methyltransferase and ribosome maturation factor)
- NCF1 (neutrophil cytosolic factor 1)
- PLEC (plectin)
- TRIM28 (tripartite motif containing 28)
- ELN (elastin)
- ITGB4 (integrin subunit beta 4)
- STX1A (syntaxin 1A)
- TMEM270 (transmembrane protein 270)
- CLIP2 (CAP-Gly domain containing linker protein 2)
- RFC2 (replication factor C subunit 2)
- KCTD1 (potassium channel tetramerization domain containing 1)
- B3GLCT (beta 3-glucosyltransferase)
- FKBP6 (FKBP prolyl isomerase family member 6 (inactive))
- WNT5A (Wnt family member 5A)
- ROR2 (ROR family WNT receptor 2)
- TBL2 (transducin beta like 2)
- RNU2-2 (RNA, U2 small nuclear 2)
- CTR9 (CTR9 component of Paf1/RNA polymerase II complex)
- KMT2D (lysine methyltransferase 2D)
- GP1BA (glycoprotein Ib platelet subunit alpha)
- BAZ1B (bromodomain adjacent to zinc finger domain 1B)
- SLC6A17 (solute carrier family 6 member 17)
- LIMK1 (LIM domain kinase 1)
- MAU2 (MAU2 sister chromatid cohesion factor)
- GTF2IRD1 (GTF2I repeat domain containing 1)
- RPS26 (ribosomal protein S26)
- FANCD2 (FA complementation group D2)
- DMRT2 (doublesex and mab-3 related transcription factor 2)
- VPS37D (VPS37D subunit of ESCRT-I)
- REST (RE1 silencing transcription factor)
- COL18A1 (collagen type XVIII alpha 1 chain)
- FOXC2 (forkhead box C2)
- DIS3L2 (DIS3 like 3'-5' exoribonuclease 2)
- BRCA2 (BRCA2 DNA repair associated)
- ZEB2 (zinc finger E-box binding homeobox 2)
- WT1 (WT1 transcription factor)
- SPINT2 (serine peptidase inhibitor, Kunitz type 2)
- EIF4H (eukaryotic translation initiation factor 4H)
- GTF2IRD2 (GTF2I repeat domain containing 2)
- DNAJC30 (DnaJ heat shock protein family (Hsp40) member C30)
- ITGA6 (integrin subunit alpha 6)
- METTL27 (methyltransferase like 27)
- GP1BB (glycoprotein Ib platelet subunit beta)
- TRIP13 (thyroid hormone receptor interactor 13)
